associative learning (GO:0008306)
Caenorhabditis elegans, WormEnrichr library GO Biological Process AutoRIF Predicted zscore

Set type: genes predicted for the term from their co-expression with genes already linked to it

Genes (200):
aat-5, abts-3, acy-2, aex-3, aexr-3, amt-3, arcp-1, atln-2, avr-14, bug-1, C03H5.6, C26D10.6, cab-1, cah-6, cal-4, camt-1, ccb-1, cdka-1, cest-19, cfi-1, cha-1, ckr-2, clh-2, clip-1, cpna-5,
daf-37, daf-5, dgk-1, dgk-3, dgk-5, DH11.5, dlk-1, dmsr-1, dmsr-8, dop-1, dop-2, dop-5, drn-1, dyn-1, eat-4, egl-10, egl-19, egl-2, egl-21, egl-8, exp-2, F10E7.9, F19C6.3, F20A1.4, F20D6.8,
F21D12.3, F28E10.1, F32B5.7, F54C9.7, F54G2.1, flp-1, fmil-1, frm-3, frm-8, frpr-9, gar-1, gar-2, gbb-1, gbb-2, glb-24, glb-25, glc-3, glr-5, gpa-3, gpa-7, gpcp-1, grk-2, H01G02.3, H10E21.5, hda-4,
hif-1, ida-1, ilcr-1, inx-1, jip-1, jnk-1, jph-1, K05F1.6, kcc-2, kcnl-1, kcnl-2, kcnl-3, kin-1, kin-2, klp-4, kvs-3, lec-3, lev-10, lgc-39, lgc-46, lgc-56, lim-9, lin-14, madd-4, marc-5,
mec-1, mfsd-6, mgl-2, mgl-3, mpz-1, nca-2, ncx-4, nep-11, nep-21, nep-26, nhr-1, nhr-157, nlp-13, nlp-14, nlp-8, npr-2, npr-3, npr-7, nrsn-1, nrx-1, nssp-70, olrn-1, pde-1, pde-3, pde-4,
pdf-1, pdfr-1, pghm-1, pitp-1, plc-1, pll-1, prhg-1, ptl-1, ptp-3, qui-1, rab-3, rbf-1, rga-6, rgs-6, rhgf-1, rimb-1, rpy-1, sad-1, saeg-1, sbt-1, scd-2, seb-3, shl-1, sipa-1, slo-1,
slo-2, snt-1, snt-4, srsy-2, sue-1, sul-2, syd-1, T12A7.2, T28D6.5, tag-180, tax-6, tba-5, tbc-8, tom-1, tpa-1, trk-1, trp-1, trp-2, twk-17, twk-2, tyra-3, ubc-17, unc-1, unc-10, unc-103,
unc-104, unc-13, unc-14, unc-16, unc-17, unc-18, unc-2, unc-31, unc-36, unc-41, unc-43, unc-58, unc-64, unc-7, unc-73, unc-77, unc-79, unc-80, unc-9, VM106R.1, W05H12.1, xbx-5, Y54G2A.26, ZC581.9, ZK265.7
